MTHFD1L
Homo sapiens, miEAA, miRTarBase mature

microRNAs (30):
- hsa-miR-522-5p
- hsa-miR-6131
- hsa-miR-615-3p
- hsa-miR-3622a-5p
- hsa-miR-133a-5p
- hsa-miR-218-5p
- hsa-miR-518f-5p
- hsa-miR-29b-2-5p
- hsa-miR-508-5p
- hsa-miR-518d-5p
- hsa-miR-4777-5p
- hsa-miR-4284
- hsa-miR-3145-5p
- hsa-miR-519b-5p
- hsa-miR-520c-5p
- hsa-miR-526a-5p
- hsa-miR-484
- hsa-miR-519a-5p
- hsa-miR-4760-3p
- hsa-miR-6509-3p
- hsa-miR-24-3p
- hsa-miR-887-3p
- hsa-miR-138-5p
- hsa-miR-92a-1-5p
- hsa-miR-519c-5p
- hsa-miR-523-5p
- hsa-miR-16-5p
- hsa-miR-564
- hsa-miR-518e-5p
- hsa-miR-181a-2-3p
